GO term: primary cell septum
Species: Nakaseomyces glabratus CBS 138
Database: Gene Ontology annotations
Description: A cell septum that forms following nuclear division.
Identifier: GO:0000936
Parent terms: is a division septum
Aspect: cellular component
Evidence codes: IEA electronic annotation

Genes annotated directly (1):
- FKS1 (1,3-beta-D-glucan synthase): located in, IEA
